Organism: Mus musculus
Source: MSigDB 2026.2.Mm, Mammalian Phenotype Ontology

Members (170):
Abca1, Abi1, Akap17b, Akt1, Alg3, Alg8, Ankmy2, Arnt, Arpc1a, Ascl2, Ash1l, Bltp2, Cbs, Ccdc160, Ccdc8, Ccn1, Ccnf, Cdx2, Cep20, Chm, Chmp5, Chp1, Colgalt1, Cox7c, Crb2,
Csde1, Csf2, Ctbp2, Cul7, Dad1, Dap3, Dbn1, Ddx11, Dlgap5, Dlx3, Dnajb6, Dnmt3l, Dph3, Ehbp1, Elp1, Enpp2, Epb41l5, Erf, Esrrb, Esx1, Etv2, Exoc3l4, F2r, Fgfr2, Fgg,
Fkbp4, Fn1, Foxf1, Furin, Gcn1, Gjb2, Gjb5, Glmn, Gmeb2, Got2, Grb2, Greb1, Gtf2i, Gtf2ird1, Hand1, Hgs, Hira, Hmx3, Hnrnpu, Hus1, Il11ra1, Il15, Ints10, Ipmk, Ipo9,
Itga4, Itgb1, Itgb8, Kat7, Kctd5, Kdm3b, Kdr, Krit1, Ldb1, Lefty2, Lipt2, Mapk1, Mapk14, Mecr, Met, Mib1, Mpi, Mtap, Nckap1, Ncoa1, Ncoa6, Npm1, Nr6a1, Paxip1, Pcgf6,
Pdgfra, Pdpk1, Pgm1, Pgr, Pigq, Pkd1, Plac1, Plk2, Plpp3, Pnpla6, Ppard, Pparg, Ppox, Prdm1, Prl4a1, Prl8a2, Prlr, Pten, Ptgs2, Ptk2, Rad9a, Raf1, Rprd2, Rps6ka6, Rtel1,
Rtl1, Setd2, Slc30a9, Slc34a2, Slk, Smad1, Smad2, Smad5, Socs3, Spint1, Spty2d1, Src, Ss18, Stk11, Stt3b, Sumo2, Supt20, Syde1, T, Tbx4, Tcf23, Tenm4, Tgds, Tgfb1, Thbd,
Tjp1, Tmed2, Tpt1, Traf7, Trip12, Ube2l3, Ubr5, Urm1, Usb1, Usp9x, Utf1, Vcam1, Vhl, Vps26a, Wdr83, Wnt2, Wnt6, Wnt7b, Zfp36l1, Zfp568

Set: MP_ABNORMAL_PLACENTA_DEVELOPMENT
malformed or incomplete differentiation of the organ of metabolic exchange between the fetus and mother
Exact source: MP:0001712
